GO term: plant gross anatomical part developmental process
Species: Arabidopsis thaliana
Database: Gene Ontology annotations
Description: A developmental process whose specific outcome is the progression of a gross anatomical part of a plant over time from an initial condition to a later condition.
Identifier: GO:0160109
Parent terms: is a anatomical structure development
Child terms with annotated genes: embryo development ending in seed dormancy (427); endosperm development (35); phloem or xylem histogenesis (137); suspensor development (19); fruit development (677); seed coat development (58); nectary development (2); stele development (1); stipule development (1); root system development (624); plant-type ovary development (64); gametophyte development (507); seed development (645); shoot system development (777); floral whorl development (208); style development (2); stigma development (6); meristem development (272); anther development (73); anther wall tapetum development (25); root cap development (15); integument development (12); stamen filament development (14); stomium development (1); plant epidermis development (303); plant organ development (1170); palisade mesophyll development (2); plant septum development (2); fruit replum development (2); fruit valve development (2)
Aspect: biological process
Further genes annotated only to more specific terms: 2292
Evidence codes: IEA electronic annotation

Genes annotated directly: involved in, IEA (111):
ABI5, ABS2, AHP1, AHP2, AHP3, AHP5, ARA12, AT1G09410, AT1G09620, AT1G27160, AT1G32415, AT1G54620, AT1G56690, AT1G58230, AT1G66530, AT1G71866, AT1G80133, AT2G05920, AT3G04600, AT3G06880, AT3G11580, AT3G13898, AT3G14067, AT3G14240, AT3G18860,
AT3G56300, AT4G02660, AT4G02750, AT4G10320, AT4G13780, AT4G37810, AT5G10310, AT5G26710, AT5G38610, AT5G38830, AT5G46930, AT5G46940, AT5G46950, AT5G46960, AT5G46970, AT5G46980, AT5G46990, AT5G49665, ATML1, ATMPK13, ATXR5, ATXR6, BIG, BLH1, BLH5,
BLH8, BRC1, BRM, CHAL, CKI1, CLL1, CLL2, DPA4, EDA40, emb1027, EMB2369, EMB2768, EPF1, EPF2, ERS, ETR1, HAE, HB-3, HDG1, HDG11, HDG12, HDG2, HK1, HK5, HP6,
HSL1, IKU2, MEE34, MPK3, MPK4, MPK6, MYB120, MYB33, MYB65, NGA1, NGA2, NGA3, OVA1, OVA2, OVA4, OVA9, PDF2, PTL, RPL, RPN8A, SPI, SYCO ARATH, SYD, TCP1, TCP12,
TCP2, TCP24, VPS15, WAVH2, WOL, WOX11, WOX12, WOX13, WOX14, WOX4, WOX8
